Organism: Gallus gallus
Source: Gene Ontology annotations
Aspect: biological process
Evidence codes: IBA biological aspect of ancestor; IEA electronic annotation; IEP expression pattern

Genes annotated directly (2):
- DSTYK (dual serine/threonine and tyrosine protein kinase): involved in, IBA; IEA
- SCX (scleraxis bHLH transcription factor): involved in, IEP PMID:15253939

Genes annotated directly: involved in, IEA (8):
DLL4, EGR3, FGFR1, HYAL1, HYAL2, ITGB1BP1, NR4A1, ZFP36L2

Further genes annotated to more specific terms (32):
- A0A8V0XH48
- CEP57 (centrosomal protein 57)
- CHRD (chordin)
- CHURC1 (churchill domain containing 1)
- FGF1
- FGF10
- FGF16
- FGF19
- FGF2
- FGF20
- FGF22
- FGF23
- FGF3
- FGF4
- FGF6
- FGF8
- FGF9
- FGFR2
- FGFR3
- FGFR4
- FGFRL1
- FLRT1 (fibronectin leucine rich transmembrane protein 1)
- FLRT2 (fibronectin leucine rich transmembrane protein 2)
- FLRT3 (fibronectin leucine rich transmembrane protein 3)
- FRS2
- FRS3
- KL (klotho)
- NOG (noggin)
- RAB14 (RAB14, member RAS oncogene family)
- SHCBP1 (SHC binding and spindle associated 1)
- TBX2 (T-box transcription factor 2)
- TRIM71 (tripartite motif containing 71)

GO term: cellular response to fibroblast growth factor stimulus
Any process that results in a change in state or activity of a cell (in terms of movement, secretion, enzyme production, gene expression, etc.) as a result of an fibroblast growth factor stimulus.
Identifier: GO:0044344
Synonyms: cellular response to FGF stimulus
Parent terms: is a cellular response to growth factor stimulus; is a response to fibroblast growth factor
Child terms with annotated genes: fibroblast growth factor receptor signaling pathway (33)
